Organism: Drosophila melanogaster
Source: Gene Ontology annotations
Aspect: molecular function
Evidence codes: IDA direct assay

Genes annotated directly (2):
- Chd64 (Chd64): enables, IDA PMID:17956872
- Fkbp39 (FK506-binding protein 39kD): enables, IDA PMID:17956872

GO term: juvenile hormone response element binding
Binding to a juvenile hormone response element (JHRE), a conserved sequence found in the promoters of genes whose expression is regulated in response to juvenile hormone.
Identifier: GO:0070594
Synonyms: JHRE binding
Parent terms: is a RNA polymerase II cis-regulatory region sequence-specific DNA binding
